Organism: Saccharomyces cerevisiae S288C
Source: Saccharomyces Genome Database phenotype annotations

Genes whose perturbation gives this phenotype (2):
- KCS1 (inositol polyphosphate kinase KCS1): null, classical genetics, InsP6 is elevated in the null mutant PMID:41212925
- PLC1 (phosphatidylinositol phospholipase C): overexpression, classical genetics PMID:15561716

Phenotype: chemical compound accumulation: increased (myo-inositol hexakisphosphate)
Parent terms: is a chemical compound accumulation: increased
